Organism: Homo sapiens
Source: ChEA3 tissue library, adipose
Content: genes co-expressed with the factor in samples of this tissue

Co-expressed genes (300):
VPS29, REEP5, EMC2, ANAPC16, SLC66A3, H3-3A, MBD2, GABARAPL2, HMGB1, UBE2B, SBDS, MT-CO1, TMEM50B, PPCS, LMBRD1, MT-CO3, SAP18, IGIP, NDFIP1, ARLN, SNX5, SKP1, PARL, ZNF204P, ITM2A,
TSPAN12, LYRM9, LPAR6, RNF146, RP4-635E18.9, C1orf115, SMARCE1, MORF4L1, ZFAND6, TPRG1L, POLR3GL, PHF10, SPCS2, PPP2CB, ARGLU1, GNG11, MGST1, DNAJC8, CDC16, PLPBP, MT-CYB, HNMT, HMGN3, DTNBP1, RBM17,
SYPL1, CNBP, GLOD4, XPA, FAM107B, EFNA1, MT-ND1, NSMCE4A, MT-ND4, CREBL2, CRYGS, FRG1, ECSCR, CD58, EPHX2, GPC3, NMNAT3, EIF4E3, VTI1B, GMFG, M1AP, SETD3, ITGB1BP1, RNF130, PON2,
N4BP2L1, METTL5, GGTA1P, CLDND1, MEAF6, PPP6C, VMA22, FAIM, NPY5R, TMBIM4, ITM2B, PJVK, DAZAP2, MT-ND3, IFNGR1, TNFSF10, TMEM37, LAPTM4A, SUMO2, HNRNPH3, TMSB4X, NDRG2, ING4, MT-ND2, MARCHF5,
ELMOD3, EBAG9, RP11-54D18.2, GPR160, ZBTB14, DHRS12, CLIC2, SLC25A28, PSMC5, MTIF3, BCL2L2, TMEM254, UBA2, CALM2, MYZAP, SELENOP, RPL22, CNOT8, ALDH2, VWA5A, CCDC178, WBP4, PHF11, NDUFA5, TM4SF18,
LGALS3, IDNK, AP1S2, ANKRD10, AIDA, RBM3, CHMP3, CAT, PLAAT3, HSPB2, AMY2B, CDRT4, CSTA, OSBPL9, CRYAB, FOXO4, VAMP3, MTERF2, UNC50, SNRPA1, PPP3CB, USP4, OARD1, SRP9, MT-ATP6,
CEBPG, CREG1, RP11-693N9.2, MGST2, STX8, FBXW4, POU2AF3, SRSF8, FBXO3, PLEKHF2, MYCT1, MIF4GD, PABIR1, ARHGAP42, RAB14, CD40, EIF2B1, PSMA3, MT-ND6, LRRC70, MFNG, LSM14A, ENPP4, GIMAP7, TMEM126B,
RABL3, HHEX, GOLGA8J, FN3KRP, AKIRIN2, VAMP8, CAV1, DRAM2, RWDD3, NMRK1, ADGRL4, PCDHB4, ANAPC4, RAP1B, HPF1, CMPK1, VAMP4, ADK, GLYAT, ECM2, KRCC1, FEZ2, GIMAP6, UPF3B, COMMD7,
PCMTD2, RTRAF, RBP7, PGRMC2, PTGES3, THOC1, FANCL, AKAP7, TRIM60P18, FMO4, YPEL5, ANXA7, ANKRD46, GOLGA7, CLK1, TSN, COA5, ERCC3, NEK3, NMI, PCNP, RP11-673C5.1, ZMYND11, ABHD3, DORIP1,
SVBP, CCL14, DDX42, HNRNPH2, HBP1, UGP2, LYSET, BLVRA, POLI, SLC35A1, CCDC82, CALM1, NTAN1, SAP30L, MYL12B, CYYR1, BCAP29, RP11-517P14.7, BRK1, SSB, LUC7L3, EAPP, EIF2B5, RP4-798A17.5, MBIP,
GIMAP8, TBC1D15, BCAP31, SLC46A3, CCDC28A, RGCC, TMEM109, EMCN, MT-CO2, HARS2, SMIM30, SACM1L, BTC, RASL12, GIMAP2, TSPAN15, GUCY1B1, MOCS2, CMTM8, MOAP1, DEDD, SYF2, SNN, GIPC2, ZRANB2,
CASP12, NHLRC3, SRSF5, LMO2, CCDC107, CD1C, PPP3R1, MANBAL, OCIAD1, AIF1, MSANTD2, RASSF3, HMGCLL1, RHOQ, GGNBP2, BRF2, PSMC1, VIP, POLR2K, RCBTB2, C11orf58, TSPAN7, HMGN2, CHMP4B, CALB2

Transcription factor: ZNF706 (zinc finger protein 706)
